# negative regulation of p38MAPK cascade

Organism: Xenopus tropicalis
Source: Gene Ontology annotations
Aspect: biological process
Evidence codes: IBA biological aspect of ancestor

Any process that stops, prevents or reduces the frequency, rate or extent of p38MAPK cascade.

Genes annotated directly (1):
- dusp1 (dual specificity phosphatase 1): involved in, IBA

Identifier: GO:1903753
Synonyms: down regulation of p38 cascade; down regulation of p38 MAPK cascade; down regulation of p38MAPK cascade; down-regulation of p38 cascade; down-regulation of p38 MAPK cascade; down-regulation of p38MAPK cascade
Parent terms: is a negative regulation of MAPK cascade; is a regulation of p38MAPK cascade
Regulates: negatively regulates p38MAPK cascade
